Organism: Caenorhabditis elegans
Source: Alliance of Genome Resources disease annotations
Evidence codes: IEA electronic annotation

Associated genes (8):
- gst-10 (Glutathione S-transferase P 10;glutathione transferase): implicated via orthology, IEA based on GSTM1 (Hsa)
- cyn-7 (Peptidyl-prolyl cis-trans isomerase 7): marker via orthology, IEA based on PPIA (Hsa)
- cyn-2 (Peptidyl-prolyl cis-trans isomerase 2): marker via orthology, IEA based on PPIA (Hsa)
- cyn-1 (Peptidyl-prolyl cis-trans isomerase 1): marker via orthology, IEA based on PPIA (Hsa)
- gst-23 (Glutathione S-transferase): implicated via orthology, IEA based on GSTM1 (Hsa)
- T22F3.12 (Peptidyl-prolyl cis-trans isomerase): marker via orthology, IEA based on PPIA (Hsa)
- cyn-3 (Peptidyl-prolyl cis-trans isomerase 3): marker via orthology, IEA based on PPIA (Hsa)
- F26E4.7 (FAS1 domain-containing protein): implicated via orthology, IEA based on Postn (Mmu)

Disease: aggressive periodontitis
A periodontitis that is characterized by rapid attachment loss and bone destruction in the presence of little local factors such as dental plaque and dental calculus resulting in inflammation and a loss of periodontium.
Identifier: DOID:1474
Synonyms: circumpubertal periodontitis; early-onset periodontitis; JP; JPD; Juvenile Periodontitis; PPP
Parent terms: is a periodontitis
